Curated Gene Ontology annotations of one organism
Evidence codes: EXP inferred from experiment; IC inferred by curator; IDA direct assay; IEP expression pattern

extraorganismal space (cellular component, GO:0043245)
- Q2PS07 (2S seed storage albumin protein): located in, IDA PMID:16549935; located in, IDA PMID:18520034

2-hydroxyflavanone C-glucosyltransferase activity (molecular function, GO:0120514)
- UGT708C2 (UDP-glycosyltransferase 708C2): enables, EXP PMID:25142187
- UGT708C1 (UDP-glycosyltransferase 708C1): enables, EXP PMID:32699169; enables, EXP PMID:25142187

UDP-glucosyltransferase activity (molecular function, GO:0035251)
- UGT708C2: enables, IDA PMID:25142187
- UGT708C1: enables, IDA PMID:25142187; enables, IDA PMID:32699169

nutrient reservoir activity (molecular function, GO:0045735)
- Q2PS07: enables, IC PMID:16549935; enables, IC PMID:18520034

serine-type endopeptidase inhibitor activity (molecular function, GO:0004867)
- P86794 (Trypsin inhibitor 2c): enables, IDA PMID:22612157

negative regulation of peptidase activity (biological process, GO:0010466)
- P86794: involved in, IDA PMID:22612157

shoot system development (biological process, GO:0048367)
- Q2PS07: involved in, IEP PMID:21461893

Organism: Fagopyrum esculentum
